Organism: Homo sapiens
Source: Harmonizome dataset Pathway Commons Protein-Protein Interactions
Set type: interacting protein
Association: protein-protein associations from low-throughput or high-throughput protein-protein interaction data
Measurement: association by data aggregation

Genes (10):
IFNAR1, STAT1, PTPN11, PTPN1, JAK1, HNF1A, SOCS3, SOCS1, TYK2, PTPN6

Gene list: IFNA10
interferon, alpha 10. This gene encodes a protein that belongs to the type I interferon family of proteins, and is located in a cluster of alpha interferon genes on chromosome 9. Interferons are small regulatory molecules that function in cell signaling in response to viruses and other pathogens or tumor cells. This gene is intronless and the encoded protein is secreted. [provided by RefSeq, Aug 2013] (NCBI Entrez Gene Database, 3446)
Link: http://www.ncbi.nlm.nih.gov/gene/3446
